Organism: Homo sapiens
Source: Harmonizome dataset GO Biological Process Annotations 2015
Set type: biological process

Genes (7):
DENR, EIF2D, GFM2, MCTS1, MRRF, MTIF2, MTIF3

Gene set: ribosome disassembly
The disaggregation of a ribosome into its constituent components; includes the dissociation of ribosomal subunits. (Gene Ontology, GO_0032790)
Link: http://amigo.geneontology.org/amigo/term/GO:0032790
